Organism: Mus musculus
Source: Alliance of Genome Resources disease annotations
Evidence codes: IEA electronic annotation

Associated genes (1):
- Cdh15 (cadherin 15): implicated via orthology, IEA based on CDH15 (Hsa)

Disease: autosomal dominant intellectual developmental disorder 3
An autosomal dominant intellectual developmental disorder that has material basis in an autosomal dominant mutation of the CDH15 gene on chromosome 16q24.3.
Identifier: DOID:0070033
Synonyms: autosomal dominant mental retardation 3; autosomal dominant non-syndromic intellectual disability 3; CDH15-RELATED CONDITION; INTELLECTUAL DISABILITY, AUTOSOMAL DOMINANT 3; MRD3
Parent terms: is a autosomal dominant intellectual developmental disorder
